Organism: Mus musculus
Source: MSigDB 2026.2.Mm, Mammalian Phenotype Ontology

Members (31):
Pygo2 Nat2 Otx2 Fancd2 Cert1 Grip1 Adam17 B9d2 Pitx3 Mab21l1 Smg9 Mab21l2 Fat1 Atf4 Znrf3 Ftx Mybphl Morc2a Psph Alkbh1 Ppp1r13l Ndst1 Trim45 Ehbp1l1 Pax6
Gas2l2 Atp11a Col4a2 Lhx2 Brd2 Bmp7

Set: MP_APHAKIA
absence of the crystalline lens of the eye
Exact source: MP:0003078
